# utilization of sulfur source: absent (cysteine)

Organism: Saccharomyces cerevisiae S288C
Source: Saccharomyces Genome Database phenotype annotations

Genes whose perturbation gives this phenotype (1):
- STR3 (cystathionine beta-lyase STR3): null, classical genetics PMID:16936141

Parent terms: is a utilization of sulfur source: absent
